DNA-directed RNA polymerase (RNAP)
Therapeutic Target Database, successful target



Drugs by highest clinical status
Approved: Rifabutin (modulator); Rifapentine (binder)
Phase 3: Rifaximin DR (inhibitor)
